WDR75
Homo sapiens, Harmonizome dataset Pathway Commons Protein-Protein Interactions

WD repeat domain 75.  (NCBI Entrez Gene Database, 84128)

Link: http://www.ncbi.nlm.nih.gov/gene/84128
Set type: interacting protein
Association: protein-protein associations from low-throughput or high-throughput protein-protein interaction data
Measurement: association by data aggregation

Genes (50):
AGGF1, PABIR2, NUP88, MPST, NUP42, ARMC8, NUP214, TJP1, WDR24, MIOS, CHM, RAE1, HSP90B1, POLA1, SF3A1, COPS6, SART1, MAP1B, SMU1, WDR26, SEH1L, PRKD2, COPS8, NUP98, CIAO1,
PRIM1, DDX19B, PRIM2, CS, POLA2, NUP188, PRKD3, WDR59, SF3A2, SIRT7, POLR3B, POLR3A, NUP62, MAGED4, ATE1, UBC, UFD1, POLR3H, POLR3E, SF3A3, TJP2, FAF1, RBM8A, NUP93, MYCBP2
